microRNA set: intrinsic component of membrane
Species: Mus musculus
Database: miEAA, miRPathDB GO Cellular component mature

microRNAs (8):
- mmu-miR-142a-5p
- mmu-miR-1901
- mmu-miR-1960
- mmu-miR-3058-5p
- mmu-miR-33-5p
- mmu-miR-186-5p
- mmu-miR-1191b-3p
- mmu-miR-7650-3p
